# H3K36me3_Brain Mid Frontal Lobe

Organism: Homo sapiens
Source: Harmonizome dataset Roadmap Epigenomics Histone Modification Site Profiles
Set type: histone modification site profile
Association: gene-histone modification site profile associations by modification of histone near gene in cell or tissue
Measurement: histone DNA-binding by ChIP-seq

Genes (177):
AGER, ANKZF1, APBA2, APRG1, ARGFXP2, ARPC3, ASPRV1, ATG9A, ATM, AURKAP1, B4GALT2, BAG1, CARD9, CATSPERQ, CBY3, CD300LF, CDC26, CDRT4, CEND1, CENPT, CFAP119, CHMP5, CYCSP52, DBIL5P2, DNAJB7,
DNASE1L2, DNM2, DQX1, DSTNP2, DYNLT4, EIF4A1, FAM174C, FAM194C, FLJ42393, GHRL, GHRLOS, GJC2, GNG3, GPR146, IL10RB, KIAA1671, KTI12, LAT, LCOR, LOC100506548, LOC148413, LOC284933, LOC441455, LOC728024, LRFN1,
MGAT5, MIR103A2, MIR103B2, MIR106B, MIR107, MIR1185-1, MIR1301, MIR135A1, MIR138-1, MIR186, MIR302B, MIR302C, MIR30C1, MIR3126, MIR3128, MIR323B, MIR3529, MIR3658, MIR3685, MIR374B, MIR374C, MIR3935, MIR421, MIR4292, MIR431,
MIR4315-1, MIR4315-2, MIR4458, MIR4467, MIR4485, MIR4517, MIR4648, MIR4653, MIR4657, MIR4668, MIR4694, MIR4706, MIR4731, MIR4747, MIR4765, MIR5047, MIR543, MIR593, MIR638, MIR671, MIR7-2, MIR711, MIR877, MIRLET7A1, MIRLET7D,
MRPS16, MVP, MYO1G, NPB, NUTF2, OR10AD1, PCDHGA11, PHLPP2, PHPT1, PIK3C2B, PLP1, PMS2CL, POLG2, POLN, POLR2C, POU5F2, PPP4R3B, PRH1, PRPF4, PRRT2, PSMC3IP, PTPRB, PWARSN, R3HDM2, RMDN2,
RPGRIP1L, RPL13P5, RPL19P12, SCARNA1, SCARNA11, SDHD, SF3B4, SNORA3B, SNORA53, SNORA54, SNORA55, SNORA62, SNORA66, SNORA70G, SNORD107, SNORD115-22, SNORD115-23, SNORD116-5, SNORD119, SNORD121A, SNORD138, SNORD15B, SNORD18C, SNORD22, SNORD31,
SNORD32A, SNORD33, SNORD34, SNORD35A, SNORD38B, SNORD42A, SNORD4B, SNORD88A, SNORD88B, SNORD97, SPATA31H1, STARD3, STPG4, TMEM14EP, TXNRD3, USF1, USP5, YY2, ZBED10P, ZGLP1, ZMAT2, ZNF213, ZNF446, ZNF546, ZNF614,
ZNHIT2, ZNRD2
